Organism: Caenorhabditis elegans
Source: WormEnrichr library Coexpression Predicted GO Molecular Function 2018
Set type: genes predicted for the term from their co-expression with genes already linked to it

Genes (98):
anat-1 apc-11 arx-7 asg-1 asp-19 baf-1 bath-41 C07H6.2 C08B6.8 C49H3.3 cal-8 ccnk-1 cdd-2 cfim-1 cks-1 cyb-1 cyn-10 cyn-11 cyn-12 dhfr-1 dlc-1 dlc-3 dpy-30 ercc-1 F26D11.1
F32D8.15 F37F2.2 F49C12.12 F56F11.4 gnrr-2 gut-2 his-74 iscu-1 K08E4.2 let-70 lsm-1 lsm-7 lsm-8 M106.7 mrt-2 mxl-1 ndx-4 nxt-1 otub-1 pbs-2 pbs-4 pbs-7 pie-1 pmlr-1 prel-1
psf-1 psf-2 R07E4.3 rab-10 rad-23 ran-1 ran-4 rbm-22 rbx-1 rei-1 rnp-2 rnp-4 rpa-2 rpb-10 rpb-11 rpb-12 rpb-4 rpb-5 rpb-6 rpb-7 rpb-8 rpb-9 rsp-4 rsp-6 ska-1
snap-1 snr-5 snrp-3 snu-13 sra-2 ssup-72 str-136 str-149 str-217 str-221 str-240 str-77 str-97 szy-2 T13F2.2 taf-13 tin-13 trx-4 ubc-18 ubc-9 vps-29 Y39B6A.3 Y57G11C.33

Gene set: protein phosphatase inhibitor activity (GO:0004864)
